Disease: Reflex, Triceps, Abnormal
Species: Homo sapiens
Database: DisGeNET, curated associations
UMLS: C0751480
Class: Finding

Associated genes (5):
- ABAT (4-aminobutyrate aminotransferase): score 0.30; CTD; 1 papers
- CHRNB2 (cholinergic receptor nicotinic beta 2 subunit): score 0.30; CTD; 1 papers
- PMP22 (peripheral myelin protein 22): score 0.30; CTD; 1 papers
- ATXN7 (ataxin 7): score 0.30; CTD; 1 papers
- TTPA (alpha tocopherol transfer protein): score 0.30; CTD; 1 papers
